# RQC complex

Organism: Caenorhabditis elegans
Source: Gene Ontology annotations
Aspect: cellular component
Evidence codes: IBA biological aspect of ancestor; IEA electronic annotation

A multiprotein complex that forms a stable complex with large ribosomal subunits (60S in eukaryotes and 50S in prokaryotes) containing stalled polypeptides and triggers their degradation (ribosomal quality control). In budding yeast, this complex includes Cdc48p, Rkr1p, Tae2p, Rqc1p, Npl4p and Ufd1p proteins.

Genes annotated directly (3):
- Y82E9BR.18 (Nuclear export mediator factor NEMF): part of, IBA
- Y54E10A.11 (E3 ubiquitin-protein ligase listerin): part of, IEA; IBA
- K07A12.1 (Nulp1-pending protein): part of, IBA

Identifier: GO:1990112
Synonyms: ribosome quality control complex; ribosome-bound quality control complex
Parent terms: is a protein-containing complex
